Organism: Homo sapiens
Source: miEAA, GO Annotations indirect mature

microRNAs (561):
hsa-let-7a-3p, hsa-let-7a-5p, hsa-let-7b-3p, hsa-let-7b-5p, hsa-let-7c-5p, hsa-let-7e-5p, hsa-let-7f-1-3p, hsa-let-7f-5p, hsa-let-7i-3p, hsa-miR-1-3p, hsa-miR-100-5p, hsa-miR-101-3p, hsa-miR-105-5p, hsa-miR-106b-5p, hsa-miR-10a-5p, hsa-miR-1180-3p, hsa-miR-1180-5p, hsa-miR-1185-5p, hsa-miR-1200, hsa-miR-122-5p, hsa-miR-1224-3p, hsa-miR-1224-5p, hsa-miR-1231, hsa-miR-1233-3p, hsa-miR-1233-5p,
hsa-miR-1234-3p, hsa-miR-1237-5p, hsa-miR-124-3p, hsa-miR-1247-5p, hsa-miR-1248, hsa-miR-1249-5p, hsa-miR-1257, hsa-miR-125a-3p, hsa-miR-125a-5p, hsa-miR-125b-5p, hsa-miR-126-5p, hsa-miR-1260b, hsa-miR-127-5p, hsa-miR-1273h-5p, hsa-miR-1275, hsa-miR-1277-5p, hsa-miR-1283, hsa-miR-1284, hsa-miR-1288-5p, hsa-miR-129-5p, hsa-miR-1292-3p, hsa-miR-1295a, hsa-miR-1295b-3p, hsa-miR-1303, hsa-miR-1304-3p,
hsa-miR-1307-3p, hsa-miR-130b-5p, hsa-miR-1321, hsa-miR-1324, hsa-miR-1343-3p, hsa-miR-1343-5p, hsa-miR-141-5p, hsa-miR-142-3p, hsa-miR-143-5p, hsa-miR-144-3p, hsa-miR-145-5p, hsa-miR-149-3p, hsa-miR-150-5p, hsa-miR-152-5p, hsa-miR-153-3p, hsa-miR-155-5p, hsa-miR-15a-3p, hsa-miR-15a-5p, hsa-miR-15b-3p, hsa-miR-15b-5p, hsa-miR-16-5p, hsa-miR-17-5p, hsa-miR-182-3p, hsa-miR-1827, hsa-miR-184,
hsa-miR-186-3p, hsa-miR-186-5p, hsa-miR-190a-3p, hsa-miR-191-3p, hsa-miR-1910-3p, hsa-miR-192-3p, hsa-miR-192-5p, hsa-miR-193b-3p, hsa-miR-194-3p, hsa-miR-195-5p, hsa-miR-196a-5p, hsa-miR-197-3p, hsa-miR-19a-3p, hsa-miR-19b-3p, hsa-miR-200a-3p, hsa-miR-203b-3p, hsa-miR-204-3p, hsa-miR-20a-5p, hsa-miR-20b-5p, hsa-miR-21-5p, hsa-miR-214-3p, hsa-miR-215-5p, hsa-miR-216a-5p, hsa-miR-218-2-3p, hsa-miR-218-5p,
hsa-miR-219a-1-3p, hsa-miR-221-3p, hsa-miR-222-3p, hsa-miR-224-3p, hsa-miR-2276-3p, hsa-miR-2277-3p, hsa-miR-2392, hsa-miR-23a-3p, hsa-miR-23b-3p, hsa-miR-24-3p, hsa-miR-2467-5p, hsa-miR-25-3p, hsa-miR-2681-3p, hsa-miR-2681-5p, hsa-miR-2682-3p, hsa-miR-26b-5p, hsa-miR-27a-3p, hsa-miR-27b-3p, hsa-miR-2861, hsa-miR-296-3p, hsa-miR-29a-5p, hsa-miR-29b-3p, hsa-miR-300, hsa-miR-301a-3p, hsa-miR-302a-5p,
hsa-miR-302c-3p, hsa-miR-3064-5p, hsa-miR-3074-5p, hsa-miR-30a-3p, hsa-miR-30b-3p, hsa-miR-30c-1-3p, hsa-miR-30c-2-3p, hsa-miR-30c-5p, hsa-miR-30e-3p, hsa-miR-3116, hsa-miR-3120-5p, hsa-miR-3122, hsa-miR-3124-3p, hsa-miR-3125, hsa-miR-3127-3p, hsa-miR-3133, hsa-miR-3134, hsa-miR-3150a-3p, hsa-miR-3159, hsa-miR-3165, hsa-miR-3166, hsa-miR-3167, hsa-miR-3174, hsa-miR-3175, hsa-miR-3176,
hsa-miR-3180, hsa-miR-3180-3p, hsa-miR-3184-5p, hsa-miR-3187-3p, hsa-miR-3192-5p, hsa-miR-3194-5p, hsa-miR-3196, hsa-miR-32-5p, hsa-miR-3202, hsa-miR-320a-3p, hsa-miR-323b-3p, hsa-miR-324-5p, hsa-miR-326, hsa-miR-329-5p, hsa-miR-331-3p, hsa-miR-335-5p, hsa-miR-33a-5p, hsa-miR-33b-5p, hsa-miR-346, hsa-miR-34a-5p, hsa-miR-34b-3p, hsa-miR-34c-5p, hsa-miR-3529-3p, hsa-miR-3605-5p, hsa-miR-3611,
hsa-miR-3613-3p, hsa-miR-3621, hsa-miR-3622a-3p, hsa-miR-3622b-3p, hsa-miR-363-3p, hsa-miR-3652, hsa-miR-3663-5p, hsa-miR-3667-3p, hsa-miR-367-3p, hsa-miR-3671, hsa-miR-3672, hsa-miR-3675-5p, hsa-miR-3679-5p, hsa-miR-3680-3p, hsa-miR-3689a-3p, hsa-miR-3689b-3p, hsa-miR-3689c, hsa-miR-371a-5p, hsa-miR-371b-5p, hsa-miR-372-5p, hsa-miR-373-3p, hsa-miR-373-5p, hsa-miR-375-3p, hsa-miR-377-5p, hsa-miR-378a-3p,
hsa-miR-378a-5p, hsa-miR-379-3p, hsa-miR-381-3p, hsa-miR-382-3p, hsa-miR-383-3p, hsa-miR-3912-3p, hsa-miR-3913-5p, hsa-miR-3915, hsa-miR-3916, hsa-miR-3919, hsa-miR-3927-5p, hsa-miR-3934-3p, hsa-miR-3934-5p, hsa-miR-3936, hsa-miR-3937, hsa-miR-3940-5p, hsa-miR-3945, hsa-miR-3960, hsa-miR-3973, hsa-miR-3977, hsa-miR-411-3p, hsa-miR-412-3p, hsa-miR-421, hsa-miR-423-5p, hsa-miR-425-5p,
hsa-miR-4256, hsa-miR-4260, hsa-miR-4282, hsa-miR-4284, hsa-miR-4286, hsa-miR-4289, hsa-miR-4294, hsa-miR-4297, hsa-miR-4300, hsa-miR-4303, hsa-miR-431-5p, hsa-miR-4310, hsa-miR-4314, hsa-miR-432-3p, hsa-miR-4324, hsa-miR-4328, hsa-miR-4330, hsa-miR-4421, hsa-miR-4430, hsa-miR-4435, hsa-miR-4438, hsa-miR-4447, hsa-miR-4454, hsa-miR-4455, hsa-miR-4464,
hsa-miR-4467, hsa-miR-4472, hsa-miR-4473, hsa-miR-4477a, hsa-miR-4485-5p, hsa-miR-4487, hsa-miR-4488, hsa-miR-4493, hsa-miR-4505, hsa-miR-4507, hsa-miR-450a-1-3p, hsa-miR-450a-2-3p, hsa-miR-450b-5p, hsa-miR-4510, hsa-miR-4525, hsa-miR-4533, hsa-miR-455-3p, hsa-miR-4635, hsa-miR-4639-3p, hsa-miR-4640-5p, hsa-miR-4646-5p, hsa-miR-4649-3p, hsa-miR-4663, hsa-miR-4665-5p, hsa-miR-4666a-3p,
hsa-miR-4667-5p, hsa-miR-4680-5p, hsa-miR-4681, hsa-miR-4684-5p, hsa-miR-4689, hsa-miR-4690-5p, hsa-miR-4691-3p, hsa-miR-4697-5p, hsa-miR-4698, hsa-miR-4699-5p, hsa-miR-4700-5p, hsa-miR-4701-5p, hsa-miR-4709-5p, hsa-miR-4716-5p, hsa-miR-4717-5p, hsa-miR-4722-3p, hsa-miR-4723-5p, hsa-miR-4726-5p, hsa-miR-4728-3p, hsa-miR-4728-5p, hsa-miR-4739, hsa-miR-4744, hsa-miR-4747-5p, hsa-miR-4748, hsa-miR-4750-3p,
hsa-miR-4751, hsa-miR-4753-3p, hsa-miR-4755-3p, hsa-miR-4756-5p, hsa-miR-4758-3p, hsa-miR-4762-3p, hsa-miR-4763-5p, hsa-miR-4764-5p, hsa-miR-4768-3p, hsa-miR-4768-5p, hsa-miR-4778-3p, hsa-miR-4781-3p, hsa-miR-4786-5p, hsa-miR-4793-3p, hsa-miR-4794, hsa-miR-4795-3p, hsa-miR-484, hsa-miR-486-3p, hsa-miR-493-3p, hsa-miR-493-5p, hsa-miR-497-3p, hsa-miR-5008-5p, hsa-miR-500a-3p, hsa-miR-5010-5p, hsa-miR-5011-5p,
hsa-miR-504-3p, hsa-miR-505-3p, hsa-miR-506-3p, hsa-miR-507, hsa-miR-5088-3p, hsa-miR-5089-5p, hsa-miR-5100, hsa-miR-511-5p, hsa-miR-512-3p, hsa-miR-513a-5p, hsa-miR-5195-3p, hsa-miR-5196-5p, hsa-miR-5197-3p, hsa-miR-519d-3p, hsa-miR-520f-3p, hsa-miR-520g-3p, hsa-miR-520h, hsa-miR-522-3p, hsa-miR-524-3p, hsa-miR-525-3p, hsa-miR-544a, hsa-miR-544b, hsa-miR-545-5p, hsa-miR-548a-5p, hsa-miR-548aa,
hsa-miR-548ac, hsa-miR-548ae-3p, hsa-miR-548ah-3p, hsa-miR-548aj-3p, hsa-miR-548am-3p, hsa-miR-548ap-3p, hsa-miR-548aq-3p, hsa-miR-548as-3p, hsa-miR-548b-3p, hsa-miR-548bb-3p, hsa-miR-548d-3p, hsa-miR-548h-3p, hsa-miR-548j-3p, hsa-miR-548l, hsa-miR-548n, hsa-miR-548s, hsa-miR-548t-3p, hsa-miR-548x-3p, hsa-miR-548z, hsa-miR-557, hsa-miR-5571-3p, hsa-miR-5572, hsa-miR-5580-5p, hsa-miR-5581-5p, hsa-miR-5591-5p,
hsa-miR-567, hsa-miR-5681a, hsa-miR-5691, hsa-miR-5692a, hsa-miR-5693, hsa-miR-5698, hsa-miR-5699-3p, hsa-miR-5702, hsa-miR-5704, hsa-miR-571, hsa-miR-574-5p, hsa-miR-576-3p, hsa-miR-578, hsa-miR-5787, hsa-miR-581, hsa-miR-582-5p, hsa-miR-588, hsa-miR-593-3p, hsa-miR-597-3p, hsa-miR-605-5p, hsa-miR-607, hsa-miR-6077, hsa-miR-6086, hsa-miR-6089, hsa-miR-6090,
hsa-miR-6127, hsa-miR-6129, hsa-miR-6130, hsa-miR-6131, hsa-miR-6133, hsa-miR-615-5p, hsa-miR-616-5p, hsa-miR-6165, hsa-miR-619-5p, hsa-miR-622, hsa-miR-626, hsa-miR-633, hsa-miR-635, hsa-miR-637, hsa-miR-640, hsa-miR-644a, hsa-miR-6499-3p, hsa-miR-6499-5p, hsa-miR-6504-3p, hsa-miR-6504-5p, hsa-miR-6506-5p, hsa-miR-6507-3p, hsa-miR-6507-5p, hsa-miR-6508-3p, hsa-miR-6510-3p,
hsa-miR-6510-5p, hsa-miR-6511a-5p, hsa-miR-6513-5p, hsa-miR-6516-5p, hsa-miR-652-3p, hsa-miR-654-3p, hsa-miR-655-5p, hsa-miR-658, hsa-miR-664a-5p, hsa-miR-665, hsa-miR-671-3p, hsa-miR-6715a-3p, hsa-miR-6715b-3p, hsa-miR-6720-3p, hsa-miR-6726-3p, hsa-miR-6726-5p, hsa-miR-6727-3p, hsa-miR-6736-3p, hsa-miR-6738-3p, hsa-miR-6741-3p, hsa-miR-6742-3p, hsa-miR-6747-3p, hsa-miR-6751-5p, hsa-miR-6755-3p, hsa-miR-6756-3p,
hsa-miR-6763-5p, hsa-miR-6768-5p, hsa-miR-6770-5p, hsa-miR-6772-5p, hsa-miR-6774-5p, hsa-miR-6776-3p, hsa-miR-6777-5p, hsa-miR-6778-3p, hsa-miR-6778-5p, hsa-miR-6779-5p, hsa-miR-6780a-5p, hsa-miR-6781-3p, hsa-miR-6783-3p, hsa-miR-6785-5p, hsa-miR-6786-5p, hsa-miR-6788-3p, hsa-miR-6788-5p, hsa-miR-6790-3p, hsa-miR-6794-3p, hsa-miR-6797-5p, hsa-miR-6799-5p, hsa-miR-6803-5p, hsa-miR-6804-5p, hsa-miR-6805-3p, hsa-miR-6807-5p,
hsa-miR-6809-3p, hsa-miR-6816-5p, hsa-miR-6818-3p, hsa-miR-6821-3p, hsa-miR-6825-5p, hsa-miR-6833-3p, hsa-miR-6839-3p, hsa-miR-6840-3p, hsa-miR-6842-3p, hsa-miR-6843-3p, hsa-miR-6846-3p, hsa-miR-6846-5p, hsa-miR-6848-3p, hsa-miR-6848-5p, hsa-miR-6849-3p, hsa-miR-6852-5p, hsa-miR-6854-5p, hsa-miR-6858-3p, hsa-miR-6858-5p, hsa-miR-6859-3p, hsa-miR-6859-5p, hsa-miR-6864-3p, hsa-miR-6867-5p, hsa-miR-6869-5p, hsa-miR-6870-3p,
hsa-miR-6870-5p, hsa-miR-6872-3p, hsa-miR-6875-3p, hsa-miR-6876-3p, hsa-miR-6883-5p, hsa-miR-6888-3p, hsa-miR-6889-5p, hsa-miR-6890-3p, hsa-miR-6895-3p, hsa-miR-7-1-3p, hsa-miR-7-2-3p, hsa-miR-7-5p, hsa-miR-7106-5p, hsa-miR-7107-5p, hsa-miR-7109-5p, hsa-miR-7111-5p, hsa-miR-7114-3p, hsa-miR-7151-3p, hsa-miR-7151-5p, hsa-miR-7152-5p, hsa-miR-7154-3p, hsa-miR-7155-5p, hsa-miR-7157-5p, hsa-miR-7158-3p, hsa-miR-7160-5p,
hsa-miR-7162-3p, hsa-miR-744-5p, hsa-miR-764, hsa-miR-767-5p, hsa-miR-7843-3p, hsa-miR-7846-3p, hsa-miR-7853-5p, hsa-miR-7973, hsa-miR-7977, hsa-miR-8055, hsa-miR-8063, hsa-miR-8065, hsa-miR-8072, hsa-miR-8077, hsa-miR-8088, hsa-miR-8089, hsa-miR-8485, hsa-miR-874-5p, hsa-miR-876-5p, hsa-miR-877-3p, hsa-miR-887-5p, hsa-miR-888-5p, hsa-miR-9-5p, hsa-miR-920, hsa-miR-92a-2-5p,
hsa-miR-92a-3p, hsa-miR-92b-3p, hsa-miR-93-3p, hsa-miR-93-5p, hsa-miR-937-5p, hsa-miR-939-3p, hsa-miR-939-5p, hsa-miR-941, hsa-miR-95-5p, hsa-miR-96-3p, hsa-miR-98-3p

microRNA set: kinesin binding (GO:0019894)
